# Foxh1 (forkhead box H1)

Organism: Mus musculus
Source: ChIP-Atlas target genes
Method: ChIP-seq peaks within 1 kb of the transcription start site, averaged over public experiments; at most 1,000 genes are listed

Genes ranked by mean peak score (1000):
Fyco1, Flad1, 9430015G10Rik, Mmachc, Ccdc163, Ap2s1, Josd2, Phf12, Slc35b4, Kmt2a, Gm5165, Nudt13, Phb1, Zfp317, Dffa, Ncln, Nop14, Grk4, Wdr77, Atp5pb, Evi5l, Slc39a3, Sp2, Zscan22, Calcoco1,
Usp5, Cdca3, Tmtc3, Cep290, Lamp1, Chmp4b, Katnb1, Rab5b, Tepsin, Ndufaf8, Ercc6l2, Prcc, Abhd2, Ddx23, Rps3a1, Rab5c, Unk, Ppp4r3b, Cdk12, Atp5f1b, Gtpbp2, Timm13, Mis12, Derl2, Scrib,
Tmem94, Gspt1, Btrc, Spc25, G3bp1, Nudcd1, Eny2, Gm51425, Spsb3, Nubp2, Tmem115, Snx17, Eif2b4, Wnk1, Ifrd2, Eif2ak3, Sharpin, Maf1, Fam193a, Sirt2, Nfkbib, Calr3, 1700030K09Rik, Pnkd, Aamp,
Gatb, Denr, Arrdc4, Dnm2, Ccdc85c, Clpb, Ankhd1, Osbp, Fubp1, Dnajb4, Nlk, Cdca8, Airim, Rfx1, Snx12, Recql, Golt1b, Ireb2, Rnf5, Invs, Erp44, Zfp691, Banp, Mrps14, Ap2m1,
Eif4a3, Tcerg1, Xab2, Pet100, Vcpip1, Rbm39, Pibf1, Dis3, Nfatc2ip, Stau1, Zbtb40, Thap1, Adrm1, Crebl2, Supt5, Creld2, Alg12, Zfyve1, Nudt2, Kif24, Ttc14, Clcn7, Zdhhc16, Exosc1, Stt3a,
Ube2c, Traf2, Fbh1, Ankrd16, Nedd8, Gmpr2, Pcbp2, Haspin, Mtmr14, Txnl4b, Dhx38, Dync1i2, Prpf4, Cdc26, Ints4, Micos10, Dgat1, Tsnaxip1, Ranbp10, Capn15, Ciao3, Max, Sec23ip, Elmo2, Tmem43,
Chchd4, St3gal2, Gpank1, Csnk2b, Zfp142, Bcs1l, Qrich1, Tom1l2, Drc3, Gfus, Ctnnbl1, Ctdp1, Zfp654, Cggbp1, Tnfaip1, Ift20, Zfp143, Tmem129, Tacc3, Tpr, Odr4, Sugp1, Mau2, Gatad2a, Pabpn1,
Naa35, Nmt1, Zfp513, N4bp2l2, Smarca5, Poc5, Ints9, Hmbox1, Kmt5c, Ngdn, Nptn, Tubgcp5, Ino80d, Bicd2, Zswim3, Acot8, Tfpt, Prpf31, Pafah2, Atp5f1e, Cct8, Hnrnpc, Sf3b2, Pnpla6, Ankrd54,
Bmal1, Styxl1, Mdh2, Puf60, Ap2a1, Nip7, Cog8, Zcchc14, Rpl27, Ndc1, Zcwpw2, Azi2, Jpt2, Pprc1, Dynlt2a2, Dynlt2a3, Srm, Prkaca, Psmd5, Stip1, Desi2, Rangap1, Tcte3, Zfyve19, Ppp1r12b,
Dnajc17, Zfp960, Sympk, Foxa3, Dcaf7, Tomm40, Sp1, 1110004F10Rik, Ska2, Prr11, Nutf2, Vrk1, Ogfod1, Nudt21, Cic, Phf13, Rpl26, Tmem127, Ciao1, Ermardl2, Fbxo48, Vti1b, Rpgrip1l, Fto, Rps19,
Cherp, Zmat2, Ralbp1, Ermardl1, Atg101, Chchd3, Rcan1, Slc15a4, Clec16a, Ubac1, Mapk14, Ncdn, AU040320, Zbtb22, Zswim4, Sec61a1, Vps50, Nfe2l1, Hbp1, Ddhd2, Stag3, Gpc2, 4833439L19Rik, Timm22, Med24,
Bod1, Rbm6, Rabac1, Smndc1, Ppcdc, Gps2, Mrpl12, Slc39a9, Erh, Tom1, Slc38a12, Nat9, Ermard, Golm2, Armc1, Slc25a11, Rnf167, Chlsn, Dars2, Inafm2, Thrap3, Rps12, Zfp189, Mrpl50, Pierce2,
Ccpg1, Gid4, Ift46, Mapkapk5, Kbtbd8, Rragc, Ptprf, Amdhd2, Khsrp, Pigm, Zfp566, Sfswap, Sphk2, Rpl18, Sf3b5, Zfp933, Polr2e, Dolpp1, Neurl4, 2810408A11Rik, Cdc20, Scaf1, Get4, Tmed2, Rab1a,
Msmo1, Psmb2, Hnrnpl, Mbtps1, Srsf10, Rab11b, Wapl, Grb2, Fdft1, Ubqln4, Lamtor2, Rpa2, Septin2, Hdlbp, Camta1, Fem1a, Rab40c, Fosb, Mrps33, Htra2, Cnot3, Nap1l4, Canx, Add1, Dmac1,
Rps28, Ndufa7, Gbf1, Yju2b, Clptm1, Klhdc10, Coa8, Bag5, Ssbp2, Ankfy1, Rraga, Ndufs8, Gpatch3, Ipo13, Ikzf5, Acadsb, Hinfp, Wdr27, 1600012H06Rik, Gsk3a, Pa2g4, Traf7, Micu2, Tspyl1, Akap11,
H3c15, H3c14, H2ac19, H2ac18, Gm6712, Arhgef1, Txnip, Cenpt, Herc2, Abi1, Coq9, Ciapin1, Naa38, Cyb5d1, Tprg1l, Clp1, Dhx8, Cdk2ap2, Eif5, Cdk5rap2, Tmpo, M6pr, Colgalt1, Rpp30, Poglut2,
Bivm, Mms22l, Psmd4, Faf1, Mcts2, Timm10, Sap30bp, Recql5, Rc3h2, Chchd6, Ergic2, Psmd3, H4c3, Elac2, Sel1l, Atp5po, Polq, Mvk, Mmab, Bcas3, Tyk2, Ppme1, C2cd3, Fbxw11, Ube2i,
Mphosph8, Wdr46, Pfdn6, Fam53c, Yod1, Dnajc7, Tomm22, Zfp687, Timm50, Fmnl3, Rps21, Ssr3, Parpbp, Nup37, Ddx20, Spring1, Rnft2, Rps2, Krr1, Thoc1, Mcm3, Tpcn1, Drc10, Cipc, Dnajc19,
Tssc4, Slc25a19, Spryd3, Rbm25, Hspa4, Trmt6, Mcm8, Suclg1, Paip2b, Tmco1, Ahcyl2, Tcf19, Cchcr1, Ric8b, Inip, Tomm7, Top2a, Mre11a, Ankrd49, Ccnt1, Atp5mc1, Vps4b, Hsph1, Os9, Ncbp3,
Cmss1, Pank4, Stk25, Cwc22, Tars2, Stxbp4, Cox11, Ing3, Hmgcs1, Cdk11b, Snrpc, Kbtbd7, Glrx5, Gtpbp1, Ube2z, Usf3, Hmgn1, Nol11, Erdr1x, Rbm27, Foxk2, Kpnb1, Mrpl28, Kctd2, Atp5pd,
H2az2, Togaram1, Klhl28, Rad1, Brix1, Zfp33b, Dctn2, Ptbp1, Asxl1, Rnf26, Cnep1r1, Ccnj, Cand1, Zfp689, Dgcr8, Cd2bp2, Sarnp, Ormdl2, Snx27, Taf9, Rad17, Ak6, Pknox1, Serbp1, Kat6b,
Tnrc6b, Ppp1r35, Nrde2, Shprh, Hspe1, Hspd1, Crebrf, Nek4, Hsbp1, Rpl7a, Med22, Harbi1, Atg13, Supt4a, Mrpl11, Ibtk, Fam185a, Ccdc146, Ttc13, Arv1, Smug1, Zfyve21, Xrcc3, Tomt, Lamtor1,
Cnot1, Xrra1, Spcs2, Pnn, Oga, Tsn, Rnf4, Psmb3, Xpc, Lsm3, Srrt, Paf1, Med29, Tial1, Med6, Arf3, Cenpu, Trim41, Skic2, Nelfe, Timm21, Fbxo15, Myh10, Leng8, Trappc6a,
Bloc1s3, Pop7, Ctu1, Ccnt2, Snw1, Lsm4, Eri3, Tas1r1, Pdk2, Nol9, Phb2, Emg1, Etf1, Zfp787, Zbtb26, Rabgap1, Pan2, Mrtfa, Txndc9, Eif5b, Pdpk1, Trmt2a, Ranbp1, Fam168a, Rplp0,
Gid8, Dido1, Cant1, Mxd1, Tedc1, Cdk5, Ythdf2, Orc2, Espl1, Abcf2, Ddx41, Osbpl9, Btbd10, Rpia, Klf11, Arid4a, Scamp3, Hnrnpr, Zc3h10, Rpn2, Mroh8, Atg16l2, Rnpc3, Ruvbl2, Gys1,
Acly, Pcx, Cdc5l, Thyn1, Smarcal1, Acad8, Matr3, Tfb2m, Pole3, Cnst, Cdc45, 4933430I17Rik, Rbl2, Stk11, Rbm26, BC004004, Zmat5, Uqcr10, Srpra, Foxred1, Mpp7, Rps5, Tbck, Nprl2, Cyb561d2,
Aimp1, Pxk, Tdrkh, Cnot6, Polr1has, Polr1h, Cycs, Copz1, Tsku, Rpl12, Lrsam1, Rnf7, Ccdc90b, Rsbn1, Cluh, Edrf1, Cep350, Eif1ad, Banf1, Cnot4, Men1, Tcp1, Mrpl18, Tlk2, Trim45,
Wdr25, Wars1, Got1, Nup214, Mars1, Ilf3, Rspry1, Psme3ip1, Pcm1, Uchl5, Ro60, Mllt1, Dot1l, Pin1, Lrrc45, Cenpx, Tmbim6, Lsm14a, Slc25a4, Ccp110, Zfp523, Tmem11, Ccnl2, Tmx2, Med19,
Aktip, Dapk3, Prorp, Lyrm7, Sptlc2, Zzz3, Usp35, Kctd21, Rptor, Ppwd1, Cenpk, Ndufb5, Mrpl47, Trmt1l, Swt1, Fdps, Ankzf1, Ube2d3, Naa60, Zzef1, Kif2c, Cyb5d2, Rps6, Ndufv1, Immt,
Rps16, Phf23, Ddb1, Pigu, Ssbp1, Ckap5, Nudt1, Faap24, Cnnm3, Smim10l1, Hspa5, Snx5, Mgme1, Atf7, Top3a, Smcr8, Wdpcp, Mdh1, Golga7, Ciart, Rrbp1, Ercc1, Ube3c, Trappc8, Snrpg,
Zfp335, Lrch4, Kifbp, Gale, Plag1, Icmt, Atf6b, Relch, Pign, Slmap, Ccdc174, Cdk8, Tmem183a, Psmb6, Pradc1, Cct7, Zcchc4, Scamp5, Upf3a, Arf4, Mettl16, C87436, Ubxn1, Snrnp200, Rab5if,
1810024B03Rik, Asah1, Ift27, Med1, Nup93, Rpl22, Nxt1, Akap8l, Faap100, Phf5a, Cox7c, Aco2, Tpx2, Zfp41, Pgp, Eloc, Spdye4b, Rbak, Zfp972, Mrps7, Gga3, H2bc4, H2ac6, Zbtb7a, Cep128,
Kdf1, Gm42323, Gss, Haus6, Smpd3, Slbp, Dohh, Rtraf, Cdca4, Ahctf1, Spdl1, Gm4779, 8030474K03Rik, Dynll2, Ddx4, Zfp809, Terf2, Wbp1l, Bmf, Birc5, Zscan25, Herc1, Xpo1, Opa3, Psmd12,
Ttc32, Prpsap1, Iqch, Aagab, Anp32e, Dnajc16, Tbccd1, Dnajb11, Rpl10a, Snx15, Epb41, Rubcn, H2bc24, H2bc23, H2ac24, H2ac23, Fbxo46, Plekha1, Per2, Rps27a, Clhc1, Ubxn6, Hdgfl2, Ncapg, Kat7,
Zfp386, Etfdh, Ensa, 4930579G24Rik, Serpini1, Pdcd10, Riok2, Ppp1r12a, Oscar, Ndufa3, Ap5z1, Rpl18a, Ndufa9, Anapc11, Alyref, Yy1, Cit, Gmppa, Ddost, Chmp7, Ramac, Ppp6c, Gpr108, Thumpd3, Nup153,
1700008O03Rik, Dpp9, Gtse1, Stk40, Mrto4, Emc1, Chst12, Tmed5, Dffb, Cep104, Ccdc18, Tufm, Cox7a2, D1Pas1, Setd1a, Nfxl1, Polr3f, Dzank1, Psph, Cct6a, H2bc12, H2ac12, Atp6v0b, Scnm1, Lysmd1,
Psma2, Mrpl32, Trmt1, Wrnip1, Mrps10, Zwilch, Rpl4, Pip4p1, Tspan4, Polr2l, Pemt, Gdi2, Clptm1l, Ubap2l, Kif13b, Ltap1, Ciao2a, Ppp1r37, Cfap20, Rps20, Slc35b1, Arhgap19, Cenpe, Ppm1b, Lrrc51,
Hexim2, Arf2, Pld3, 2310022A10Rik, Rexo1, Bod1l, Prdm4, Cenpf, Bclaf1, Fam135a, Ypel2, Rpl23a, Mrpl24, Pdia6, Map3k7, Ift140, Cramp1, Ammecr1l, Utp25, Scyl3, Kmt2c, Mff, Snapin, Phkb, Itfg1,
Opa1, Snrpd1, Ndufaf2, Mysm1, H4f16, Prkdc, Mcm4, Cyth2, Calr, Naxd, Mrps11, Mrpl46, Dnajc11, Tcf3, Fastkd1, Ppp6r3, Zfp94, Septin7, Manf, Psma5, Snrpe, Rogdi, Ift88, Eif4a1, Commd9,
Ppih, Sys1, Brf1, Polr3h, Isoc2b, Gtf2a1, Ggps1, Arid4b, Ufm1, Yipf3, Polr1c, Mfsd8, Cfdp1, Lin37, Pbld2, Hnrnph3, Zc3h6, Zfc3h1, Thap2, Spns1, Ate1, Psmd7, Mvb12a, Ankle2, Osbpl2
